PMC6368841-peerj-07-6397-s001.xlsx-mRNA down-regulation-The List Of mRNAs Whose Expressions Were Down-Regulated In Tongue Squamous Cell Carcinoma
Homo sapiens, Enrichr library Rummagene signatures

Study: PMC6368841
Set type: gene sets mined from supplementary tables of open-access papers
Resource: https://rummagene.com/

Labelled down (1124):
AADAC, AADACL2, ABCC8, ABHD1, ABRA, ACACB, ACADL, ACADSB, ACER1, ACSM3, ACSS3, ACTA1, ACTN2, ACTN3, ADAMTS19, ADCY8, ADGB, ADGRG2, ADH1A, ADH1B, ADH1C, ADH4, ADHFE1, ADIPOQ, ADPRHL1,
ADRA1A, ADSS1, AGBL1, AGFG2, AGR2, AGR3, AGTR2, AHSP, AK7, AKAP14, ALAS2, ALDH1A1, ALDH1L1, ALKAL1, ALLC, ALOX12, ALOX15, ALPK2, AMOT, AMPD1, AMY1A, AMY1B, AMY1C, AMY2A, AMY2B,
ANGPTL1, ANGPTL7, ANK1, ANK2, ANKRD2, ANKRD23, ANKRD35, ANKRD53, ANKRD66, ANKS1B, ANO5, APOBEC2, APOBEC4, APOD, AQP4, AQP5, AQP7, AQP7B, AQP7P3, ARFGEF3, ARHGAP36, ARHGEF38, ARMC3, ARPP21, ART1,
ART3, ART4, ART5, ASB10, ASB11, ASB12, ASB14, ASB15, ASB16, ASB18, ASB2, ASB4, ASCL3, ASPA, ATP13A4, ATP1A2, ATP1A3, ATP2A1, ATP2A3, ATP2B2, ATP2B3, ATP4A, ATP6V0A4, ATP6V1B1, AZGP1,
B3GALT1, B3GNT6, BARX2, BCL2L15, BEST3, BHLHA15, BMP3, BMP5, BPIFA1, BPIFA2, BPIFB1, BPIFB3, BPIFB4, BRINP1, BSND, C1QTNF7, C1QTNF9, C1QTNF9B, C6, CA1, CA10, CA3, CA4, CA6, CA8,
CAB39L, CABCOCO1, CACNA1S, CACNB4, CACNG6, CADM2, CALHM4, CAMK2A, CAMK2B, CAND2, CAP2, CAPN3, CAPN5, CAPN6, CAPN9, CAPSL, CARNS1, CASQ1, CATIP, CATSPERD, CAV3, CAVIN2, CCDC110, CCDC160, CCDC17,
CCDC170, CCDC178, CCDC33, CCDC60, CCDC63, CCDC78, CCDC81, CCER2, CCL15, CCL23, CCL28, CD300LG, CDC20B, CDH10, CDH20, CDHR3, CDHR4, CDNF, CEACAM1, CEACAM21, CEACAM5, CEACAM6, CEACAM7, CFAP100, CFAP107,
CFAP141, CFAP161, CFAP206, CFAP210, CFAP221, CFAP276, CFAP299, CFAP43, CFAP45, CFAP46, CFAP47, CFAP52, CFAP61, CFAP65, CFAP73, CFAP74, CFAP77, CFAP90, CFAP91, CFAP95, CFD, CFL2, CFTR, CGNL1, CHAD,
CHDH, CHRDL1, CHRM1, CHRNA10, CHST4, CHST5, CHST6, CHST9, CIBAR2, CIDEA, CIDEC, CKM, CKMT2, CLCA4, CLCN1, CLCN4, CLCNKA, CLCNKB, CLDN10, CLDN17, CLDN4, CLDN8, CLEC3B, CLIC5, CLPSL2,
CLU, CLVS1, CMYA5, CNGA4, CNMD, CNTFR, COBL, COQ10A, COQ8A, COX6A2, COX7A1, CRABP1, CRACR2A, CRACR2B, CRCT1, CRHR2, CRISP2, CRISP3, CRNN, CROCC2, CRYAB, CRYM, CSN2, CSN3, CST5,
CTNNA3, CTTNBP2, CXCL17, CXXC4, CYP11A1, CYP1A1, CYP2A13, CYP2A6, CYP2A7, CYP2C18, CYP2F1, CYP2F2P, CYP3A5, CYP4B1, CYP4X1, CYSRT1, DAW1, DCDC2B, DCT, DDIT4L, DEGS2, DEPTOR, DEUP1, DGKB, DHRS7C,
DIO1, DKK4, DLEC1, DLG2, DLGAP2, DLK1, DMBT1, DMD, DNAAF1, DNAAF6, DNAAF8, DNAH10, DNAH12, DNAH3, DNAH6, DNAH7, DNAH9, DNAI1, DNAI2, DNAI3, DNAI4, DNAI7, DNAJB13, DNALI1, DNASE1L3,
DNASE2B, DNER, DPF3, DPP10, DPP4, DRC1, DRC2, DRC3, DRC5, DRC7, DRD2, DTHD1, DTNA, DUOXA2, DUSP26, DUSP29, DYDC1, DYDC2, DYNAP, DYNLRB2, DYNLT4, ECRG4, ECT2L, EDN3, EEF1A2,
EFCAB10, EFCAB12, EFCAB6, EFHB, EFHC2, EGF, ELANE, ELAPOR1, ELF5, EMP1, ENAM, ENDOU, ENO3, ENO4, ENPP3, ENPP4, ENPP5, ENTPD8, ENTREP1, EPS8L3, ERBB4, ERICH3, ERLN, ERN2, ESRRG,
ETNPPL, ETV1, EXTL1, EYA2, FABP12, FABP3, FABP7, FADS6, FAM107A, FAM149A, FAM174B, FAM216B, FAM25A, FAM25C, FAM25G, FAM3B, FAM3D, FAM47E, FAM47E-STBD1, FAM81B, FBP2, FBXO15, FBXO40, FGF10, FGF12,
FGF14, FGF20, FGF6, FHIT, FHL1, FITM1, FLACC1, FMO2, FNDC5, FOLH1, FOLH1B, FOLR1, FOXI1, FOXJ1, FOXN4, FRMD3, FRMPD1, FRMPD2, FRMPD2B, FRZB, FSD2, FXYD1, FXYD2, FXYD4, FYB2,
GABRA4, GADD45G, GADL1, GALNT13, GALNT16, GALNTL6, GAMT, GAPDHS, GAS2, GAS2L2, GATM, GCKR, GCNT3, GCOM1, GDF10, GDF15, GDF5, GJB1, GJC3, GJD4, GLOD5, GLRB, GMPR, GNA14, GNG7,
GNMT, GP2, GPD1, GPD1L, GPIHBP1, GPR101, GPR12, GPRC6A, GPT, GPX3, GRB14, GREM2, GRIA4, GRIK3, GRIN2C, GRM5, GSTA1, GSTA2, GSTA3, GSTA5, GSTM1, GSTM5, GYS2, HBA1, HBA2,
HBB, HBD, HBE1, HCAR1, HEPACAM2, HHATL, HID1, HIF3A, HJV, HLF, HMGCLL1, HMGCS2, HNF1B, HOATZ, HOPX, HPGD, HPSE2, HRC, HS3ST1, HS3ST6, HSD11B2, HSD17B13, HSPB6, HTR3B, HYDIN,
ICA1, IL17A, IL17D, IL17F, IL19, IL1RN, IL22, IL36A, IL5RA, IQUB, ITGB1BP2, ITLN1, ITLN2, ITM2A, ITPRID1, JPH1, KBTBD12, KBTBD13, KCNA1, KCNA4, KCNA5, KCNA7, KCNB1, KCNC1, KCNC2,
KCNE1, KCNJ11, KCNJ13, KCNJ16, KCNJ3, KCNT1, KCTD8, KHDRBS2, KIAA0408, KIAA2012, KIF19, KLF15, KLHDC7A, KLHDC8A, KLHL14, KLHL31, KLHL32, KLHL33, KLHL34, KLHL38, KLHL40, KLHL41, KLK1, KLK12, KLK13,
KLK15, KNDC1, KRT13, KRT222, KRT23, KRT24, KRT33A, KRT35, KRT36, KRT39, KRT4, KRT40, KRT76, KRT78, KRT84, KRT85, KRTAP1-1, KRTAP1-3, KRTAP1-4, KRTAP1-5, KRTAP11-1, KRTAP13-1, KRTAP13-2, KRTAP13-4, KRTAP3-1,
KRTAP3-3, KRTAP9-2, KRTAP9-3, KRTAP9-4, KRTAP9-6, KRTAP9-7, KRTAP9-8, KRTAP9-9, KY, LBX1, LCN6, LCN8, LDB3, LDHD, LDLRAD1, LGALS12, LGI1, LHFPL1, LHFPL7, LINGO4, LMAN1L, LMNTD1, LMO3, LMOD1, LMOD2,
LMOD3, LONRF2, LPL, LPO, LRFN2, LRP1B, LRRC10B, LRRC14B, LRRC18, LRRC2, LRRC20, LRRC26, LRRC30, LRRC31, LRRC38, LRRC39, LRRC3B, LRRC43, LRRC46, LRRC71, LRRC74B, LRRIQ1, LRRTM1, LRRTM3, LRTM1,
LSMEM1, LSMEM2, LTF, LYZ, MAB21L4, MAL, MAOB, MAP3K19, MAP6, MAPT, MARCHF10, MB, MDH1B, METTL21C, MFSD6L, MGAM2, MGP, MLANA, MLIP, MLPH, MLXIPL, MORN5, MPO, MRGPRE, MROH9,
MS4A8, MSMB, MSTN, MT1X, MT2A, MT3, MT4, MUC13, MUC15, MUC16, MUC20, MUC21, MUC4, MUC5AC, MUC5B, MUC6, MUCL3, MUSTN1, MYADML2, MYBPC1, MYBPC2, MYF6, MYH11, MYH13, MYH15,
MYH2, MYH4, MYH6, MYH7, MYH7B, MYL1, MYL11, MYL2, MYL3, MYLK2, MYLK3, MYLK4, MYO18B, MYO5C, MYOC, MYOM1, MYOM2, MYOT, MYOZ1, MYOZ2, MYOZ3, MYPN, MYRIP, MYZAP, NBEA,
NCMAP, NDRG2, NEB, NEK10, NEK5, NEU4, NEURL1, NHLRC4, NIPSNAP3A, NIPSNAP3B, NKAIN3, NKAPL, NKX6-2, NME5, NME9, NMRK2, NOS1, NOS2, NOSTRIN, NPPC, NPY1R, NPY5R, NR3C2, NRAP, NRG2,
NRG3, NSUN7, NT5C1A, NTRK3, NUCB2, NWD1, NXPE2, NXPE4, NXPH1, OBSCN, ODAD1, ODAD2, ODAD3, ODAD4, ODAM, ODF4, OGDHL, OGN, OMG, OSR1, OSTN, OTOP1, OXGR1, PACRG, PADI1,
PADI2, PAIP2B, PAQR9, PAX9, PCARE, PCDH20, PCDHA10, PCDHA11, PCDHA13, PCDHAC1, PCP4, PDCL2, PDE11A, PDE4DIP, PDE6A, PDK4, PEBP4, PERM1, PFKFB1, PFKM, PGM5, PGPEP1L, PHKG1, PHYH, PI16,
PIERCE1, PIGR, PIP, PIP5K1B, PIRT, PITX2, PKHD1L1, PKIA, PLAAT1, PLAAT5, PLAC9, PLCB4, PLCXD3, PLEKHB1, PLEKHS1, PLIN1, PLIN4, PLIN5, PLN, PLPP7, PLPPR3, PMEL, PNPLA7, POLR2F, POLR2M,
POPDC2, PPARGC1A, PPIL6, PPP1R1A, PPP1R1B, PPP1R36, PPP1R3A, PPP1R3C, PPP1R42, PPP1R9A, PRB1, PRB2, PRB3, PRB4, PRH1, PRH2, PRKAA2, PRKN, PROM1, PRR15L, PRR27, PRR29, PRR32, PRSS1, PRSS2,
PRSS27, PRSS3, PRSS33, PRSS3P2, PSCA, PSG1, PSG3, PSG4, PSG6, PSG7, PSG8, PSG9, PTCH2, PTN, PTPRT, PYGM, RAB17, RAB9B, RALYL, RASL10B, RBFOX1, RBM20, RBM24, RCAN2, REN,
RERGL, RGN, RGS22, RGS7BP, RGS9BP, RHBG, RHCG, RIBC1, RIIAD1, RIMS1, RIMS4, RNF150, RNF157, RNF183, RNF224, ROPN1, ROPN1B, ROPN1L, RORC, RP1, RPL3L, RPRML, RPTN, RRAGD, RSPH1,
RSPH10B, RSPH10B2, RSPH14, RSPH4A, RSPH9, RYR1, S100A1, SAMD13, SAMD5, SAXO2, SBK2, SCARA5, SCEL, SCGB1A1, SCGB2A1, SCGB2A2, SCGB3A1, SCGB3A2, SCGN, SCIN, SCN11A, SCN1B, SCN2B, SCN4A, SCN7A,
SCNN1B, SCRG1, SEC14L3, SEC14L5, SELENBP1, SEMA3E, SEMG1, SEMG2, SERPINA5, SERPINI2, SFRP5, SFTA2, SFTPA1, SFTPA2, SGCA, SGCG, SH3BGR, SH3BGRL2, SHISA3, SHISA6, SHISA9, SIAH3, SLC13A2, SLC13A5, SLC16A6,
SLC16A7, SLC1A1, SLC24A5, SLC25A34, SLC25A4, SLC26A4, SLC26A9, SLC27A6, SLC28A1, SLC2A4, SLC34A2, SLC36A2, SLC38A3, SLC44A4, SLC4A4, SLC51B, SLC5A5, SLC5A8, SLC6A1, SLC6A4, SLC7A10, SLC7A14, SLC9A3, SLC9A4, SLITRK5,
SLN, SLURP1, SMAD9, SMCO1, SMIM31, SMIM5, SMPX, SMR3A, SMR3B, SMTNL1, SMTNL2, SMYD1, SNTN, SNX31, SORBS1, SORBS2, SORCS1, SOWAHA, SPAG6, SPAG8, SPATA18, SPATA4, SPATS1, SPDEF, SPEF1,
SPEG, SPHKAP, SPINK13, SPINK5, SPINK7, SPINK8, SPRR2A, SPRR2B, SPRR2D, SPRR2E, SPRR2F, SPRR2G, SPRR3, SPX, SRD5A2, SRL, SSTR1, ST6GALNAC1, STAC2, STAC3, STK33, STMND1, STOML3, SULT1B1, SVOPL,
SYNM, SYNPO2L, SYPL2, TAC1, TACR1, TBX10, TBX15, TCAP, TCEAL3, TCEAL5, TCHH, TCHHL1, TECRL, TEKT1, TEKT2, TEKT3, TEKT4, TESC, TEX26, TEX55, TF, TFAP2B, TFF3, TGM3, TGM7,
THRSP, TIMP4, TJP3, TLCD4, TLE2, TLX1, TMC5, TMCO5A, TMEFF2, TMEM100, TMEM132C, TMEM143, TMEM182, TMEM190, TMEM210, TMEM212, TMEM213, TMEM232, TMEM238L, TMEM38A, TMEM52, TMEM61, TMEM72, TMOD1, TMPRSS11A,
TMPRSS11B, TMPRSS2, TNFRSF11A, TNFRSF19, TNMD, TNNC1, TNNC2, TNNI1, TNNI2, TNNT1, TNNT3, TOGARAM2, TOX3, TPM2, TPPP2, TRARG1, TRDN, TREH, TRH, TRIM31, TRIM43, TRIM43B, TRIM49, TRIM49B, TRIM49C,
TRIM49D1, TRIM49D2, TRIM51, TRIM51G, TRIM54, TRIM55, TRIM63, TRIM64, TRIM64B, TRIM64C, TRIM77, TRPV6, TSNAXIP1, TSPAN12, TSPAN8, TTC16, TTC29, TTLL10, TTLL6, TTLL9, TTN, TTYH1, TUBA3C, TUBA3D, TXLNB,
TYR, TYRP1, UBXN10, UCP3, UGT1A10, UGT1A7, UGT1A8, UGT1A9, UGT2B10, UGT2B11, UGT2B15, UGT2B17, UGT2B28, UGT2B4, UGT2B7, UGT3A1, UGT3A2, UNC13C, UNC45B, UPK3A, USP13, VEGFD, VGLL2, VIP, VSIG2,
VSIG8, VWA3A, VWA3B, VWA5B1, WDR38, WDR49, WDR93, WFDC2, WFIKKN2, WIF1, WNK4, WNT8B, XIRP1, XIRP2, YIPF7, ZBBX, ZBTB16, ZDHHC15, ZDHHC22, ZG16B, ZMYND10, ZMYND12, ZNF648, ZP2
